Relations of Homo sapiens BPHL in curated interaction databases, through Pathway Commons

BPHL interacts with ALDH3A1 (BioGRID) [PMID 33961781]; ALOX12B (BioGRID) [PMID 33961781]; APEX1 (BioGRID) [PMID 28986522]; CALML5 (BioGRID) [PMID 33961781]; CARS2 (BioGRID) [PMID 31536960]; CENPM (BioGRID) [PMID 33961781]; DUT (BioGRID) [PMID 31536960]; ESRRG (IntAct/BioGRID) [PMID 32296183]; EVPL (BioGRID) [PMID 33961781]; GLUL (BioGRID) [PMID 33961781]; GSDMA (BioGRID) [PMID 33961781]; HADH (BioGRID) [PMID 35831314]; HAL (BioGRID) [PMID 33961781]; HNF4A (BIND) [PMID 14988562]; HSPD1 (IntAct/BioGRID) [PMID 28514442]; IL36G (BioGRID) [PMID 33961781]; INS (BioGRID) [PMID 32457219]; IVL (BioGRID) [PMID 33961781]; LGALS7 (BioGRID) [PMID 33961781]; LGALS7B (BioGRID) [PMID 33961781]; LRP4 (BioGRID) [PMID 31536960]; MACROD1 (BioGRID) [PMID 31536960]; MMUT (BioGRID) [PMID 26186194]; MTHFD1L (BioGRID) [PMID 26344197]; NCCRP1 (BioGRID) [PMID 33961781].
BPHL interacts with PCBP2 (BioGRID) [PMID 35831314]; PLA2G4D (BioGRID) [PMID 33961781]; POF1B (BioGRID) [PMID 33961781]; PPL (BioGRID) [PMID 33961781]; PPP5C (IntAct/BioGRID) [PMID 26186194, 28514442]; PRKCA (BioGRID) [PMID 33961781]; PRKN (BioGRID) [PMID 35256949]; RP2 (BioGRID) [PMID 33961781]; S100A7A (BioGRID) [PMID 33961781]; SERPINB3 (BioGRID) [PMID 33961781]; SERPINB4 (BioGRID) [PMID 33961781]; SETD3 (IntAct/BioGRID) [PMID 26186194, 28514442]; SHMT2 (BioGRID) [PMID 22658674]; SULT2B1 (BioGRID) [PMID 33961781]; TGM3 (BioGRID) [PMID 33961781]; TIMM13 (BioGRID) [PMID 31536960]; TIPARP (BioGRID) [PMID 35439318]; TOMM20 (BioGRID) [PMID 33961781]; TREX2 (BioGRID) [PMID 33961781]; TRIM67 (BioGRID) [PMID 36215168]; TST (BioGRID) [PMID 31536960]; TTC19 (IntAct/BioGRID) [PMID 26186194, 28514442]; TXNRD1 (BioGRID) [PMID 31536960]; ZRANB1 (BioGRID) [PMID 35944360].